Organism: Homo sapiens
Source: ChEA3 tissue library, upper GI
Content: genes co-expressed with the factor in samples of this tissue

Co-expressed genes (300):
HSPD1P11, RP11-471L13.3, CXorf58, RP11-295P9.2, YES1P1, RP11-374M1.9, SLC9B1, AC073264.10, DCP1B, NADK2, AC005094.2, RBP4, RP11-667M19.1, RPL5P5, HMGN1P38, CHRNA6, RP4-583P15.14, UGT3A1, RPSAP6, RPL21P104, TCAP, HAS3, RPS4XP15, C12orf56, OVOL2,
KATNAL2, RP11-1319K7.1, RP11-195E2.2, BRCA1, SCN5A, GPR141, PRR13P2, BTN2A2, RPL21P5, GTF3C2, RPL37AP8, NFRKB, CTAGE8, ANO9, RP11-445P17.5, LTO1, RP11-745A24.2, ZDHHC11, ZNF333, LIME1, EDARADD, DIPK1C, RP11-252I14.1, TMEM223, DMGDH,
WBP2NL, ARMC2, FAM124B, FGD3, DMRTA2, R3HDML, RPLP1P13, TOP3BP1, RIBC1, SUN3, TMIGD2, CC2D2B, TBXAS1, CYSLTR2, H2BC7, ARHGEF19, ZNF587P1, DRG2, H2AC8, SEPTIN14, CSNK1G2, ACAP2, REDIC1, ALG11, RPS10P2,
KCNK12, PIGX, AC002366.3, LYARP1, ZNF17, ZNF491, TAB2, MIOX, FAAH, ANKRD20A1, NPAS2, LDLRAP1, PILRA, SPDYE1, FXYD6-FXYD2, NUP54, CDH18, NUP133, HNRNPA3P9, RP11-359H3.1, IMPA1, CNTNAP3B, KDM6A, OTOGL, CEACAM22P,
SLC16A13, RP11-182J1.14, XXBAC-BCX105G6.12, ZNF584, RPL12P2, SLC4A3, SUGP1, ANKRD13A, GCFC2, RP11-261C10.7, NHS, PM20D2, SKAP2, RBM45, RPL24P8, PTPRZ1, SLC16A6, VWA5B2, GJA1, EXOSC7, STARD5, PRP4K, SCNN1G, PABPC1P11, C2CD4A,
TAF9B, PRR13, PMS2, ZSCAN10, HOMER2, RP11-159J3.1, LRP5L, NQO2, ZNF335, SERINC5, NTRK2, LCN12, RP11-216M21.1, EPB41L2, SF3B5, AGO4, FBXO6, HIF1AN, RNPS1, GSTM1, BRD10, SATB2, TUBG1, USP9YP3, HSBP1L1,
E2F3P2, GAGE1, RP11-730A19.5, H2BC21, RP11-99A14.1, H2AC25, SMIM1, KCNJ13, FMC1, SLC35F3, CCNL2, ELOVL6, TRIM66, ISCA2, ZRANB2, RNF185, SMG1P2, SEC22A, GHR, SLC25A42, APOBEC3C, SIMC1, TBCE, PLA2G6, CTD-2501B8.1,
MKS1, ARHGAP45, THRSP, EDN2, RP11-613M5.2, HPS4, RP1L1, MRPL38, EEFSEC, UPF3AP3, BOD1L1, RP11-118F2.2, TRIAP1, YTHDC1, SH2D6, DHRSX, AP1AR, CTD-2410N18.5, RHEB, RP11-366L18.1, C6orf141, D2HGDH, RP11-253E3.1, NUDT4, RPSA2,
GIT1, SETD5, MED25, SLC66A3, EHD3, SNAPIN, CDC25C, UVRAG, GARNL3, FLYWCH2, ERICH1, RPL35A, RP11-360D2.2, SMYD2, CCDC90B, PLXNA3, TRMT1, FLCN, TEAD3, NSRP1P1, PLEKHA6, HMGN3, ATRX, ACE, SIM2,
AHI1, HIVEP1, RICTOR, DNAH17, PAXBP1, GABRA1, NOP16, PCGF3, EXOC3, UNC50, SINHCAF, PIGL, CERS4, ZNF821, TTLL10, EML4, BUD23, RP11-25H11.1, MTND2P11, RP11-504P24.5, LLPAC-136A2.1, APBB3, SGO1, RP11-395M19.1, ADAMTSL5,
FBXW4, TTK, SERPINA12, OXSM, SLC39A13, AC004813.1, DCTN5, RPL32P29, OGDH, NUDT16L1, TRPV3, RBM39, MRPS6, RPS7P1, CEP57L1, MGAT5B, DLGAP1, FAM20A, NAA40, OBSCN, CTD-2651B20.5, TSNAX, RP11-428G5.7, CA6, ELP6,
IGSF8, AOPEP, TGS1, RP11-353N4.5, GTF2H4, ZNF726, RP11-290L1.4, NUDT17, ODR4, SLC18B1, RBM4B, NPIPP1, ABHD10, CCDC158, RP4-682C21.2, ABO, RNF113A, ZNF292, RPP21, SMARCD3, RPS7P3, TOP3B, TJAP1, M1AP, TPTE2P6

Transcription factor: PBX4 (PBX homeobox 4)
